Organism: Homo sapiens
Source: Rat Genome Database disease ontology annotations
Evidence codes: IAGP association of genotype and phenotype

Genes annotated directly (1):
- GJA1 (gap junction protein alpha 1): IAGP PMID:23951358

Disease: Schwartz-Lelek Syndrome
Identifier: DOID:9007292
Synonyms: craniometadiaphyseal dysplasia; craniometadiaphyseal dysplasia, wormian bone type; genetic craniotubular bone dysplasias and hyperostoses
Parent terms: is a craniometaphyseal dysplasia; is a hyperostosis; is a syndrome; is a Hypertelorism
